Organism: Homo sapiens
Source: Enrichr library IDG Drug Targets 2022
Set type: protein targets of a drug or compound
Resource: https://drugcentral.org/

Genes (80):
HRH2, GRIN2C, ABCB1, HTR1B, HTR2C, CALM3, EGFR, GRIN3A, SLC22A1, CALM2, SLC6A4, ADRA1B, ADRA1A, ALOX15, CHRNA1, ADCY8, PGRMC1, ADCY4, SCN3A, RYR1, DRD2, CHRM5, CHRM4, KCNK2, TACR2,
TPR, TRPV1, OPRK1, HTR6, ADCY5, HRH1, GFER, HRH4, ADCY3, DRD3, HTR2A, ERBB2, KCNH2, HTR1A, PRNP, SMPD1, ADCY6, HTR1E, SCN2A, MC5R, ADRA2B, CALM1, OPRM1, SLC22A2, SLC6A2,
ADRA2A, DRD5, AOX1, GRIN1, CHRM1, HTR5A, ADRA1D, HTR7, ADCY2, FYN, ADRA2C, CYP2D6, GRIN2A, GRIN3B, HTR1D, GRIN2D, DRD4, SCN1A, HTR2B, HTR3A, CHRM2, SIGMAR1, GRIN2B, CHRM3, OPRD1,
SLC6A3, ADCY1, MC4R, DRD1, MC3R

Gene list: Chlorpromazine
